Organism: Homo sapiens
Source: Harmonizome dataset InterPro Predicted Protein Domain Annotations
Set type: protein domain
Association: protein-protein domain associations by sequence similarity to domain signatures
Measurement: association by computational motif search

Genes (8):
- DNAH9 (dynein axonemal heavy chain 9)
- DNAH10 (dynein axonemal heavy chain 10)
- DNAH5 (dynein axonemal heavy chain 5)
- DNAH11 (dynein axonemal heavy chain 11)
- DYNC2H1 (dynein cytoplasmic 2 heavy chain 1)
- DYNC1H1 (dynein cytoplasmic 1 heavy chain 1)
- DNAH2 (dynein axonemal heavy chain 2)
- DNAH8 (dynein axonemal heavy chain 8)

Gene list: Dynein heavy chain, domain-1
Link: https://www.ebi.ac.uk/interpro/entry/IPR013594
